# lateral crista primordium

Organism: Danio rerio
Source: ZFIN single-gene phenotypes, by affected structure or process
Aspect: zebrafish anatomy

Is an otic epithelium that will mature into the lateral crista.

Genes whose perturbation gives this phenotype (7):
- sox10 (SRY-box transcription factor 10): (aplastic) sox10<tw11/tw11> ZDB-PUB-970210-20; (physical object quality) WT + MO1-sox10 ZDB-PUB-140513-79
- igf1rb (insulin like growth factor 1b receptor): (aplastic) WT + MO1-igf1rb + MO2-igf1rb ZDB-PUB-060531-4
- tbx1 (T-box transcription factor 1): (aplastic) tbx1<tm208/tm208> ZDB-PUB-001017-2; (aplastic) tbx1<tm208/tm208> ZDB-PUB-970210-20; (aplastic) tbx1<tu285/tu285> ZDB-PUB-001017-2; 1 more
- eya1 (EYA transcriptional coactivator and phosphatase 1): (aplastic) eya1<tp85b/tp85b> ZDB-PUB-970210-20; (aplastic) eya1<to15b/to15b> ZDB-PUB-970210-20
- igf1ra (insulin like growth factor 1a receptor): (aplastic) WT + MO1-igf1ra + MO2-igf1ra ZDB-PUB-060531-4
- sparc (secreted protein, acidic, cysteine-rich (osteonectin)): (aplastic) AB + MO3-sparc ZDB-PUB-080429-7
- kei: (morphology) kei<tj229f/tj229f> ZDB-PUB-970210-20; (morphology) kei<tb213b/tb213b> ZDB-PUB-970210-20; (morphology) kei<ts276e/ts276e> ZDB-PUB-970210-20

Identifier: ZFA:0000225
Synonyms: lateral crista primordia
Parent terms: is a anatomical entity; is a otic epithelium; part of lateral semicircular canal
